GO term: anaerobic electron transport chain
Species: Escherichia coli K-12
Database: Gene Ontology annotations
Description: A process in which a series of electron carriers operate together to transfer electrons from donors such as NADH and FADH2 to any of several different terminal electron acceptors other than oxygen to generate a transmembrane electrochemical gradient.
Identifier: GO:0019645
Parent terms: is a respiratory electron transport chain; part of anaerobic respiration
Aspect: biological process
Evidence codes: IBA biological aspect of ancestor; IC inferred by curator; IDA direct assay; IEA electronic annotation; IMP mutant phenotype; NAS non-traceable author statement; RCA reviewed computational analysis

Genes annotated directly (49):
- fdnI (formate dehydrogenase N subunit gamma): involved in, NAS PMID:11884747
- nrfB (periplasmic nitrite reductase penta-heme c-type cytochrome): acts upstream of or within, IDA PMID:15280383
- torC (cytochrome c menaquinol dehydrogenase TorC): acts upstream of or within, IDA PMID:11056172 | involved in, IDA PMID:11056172; IBA
- nrfD (putative menaquinol-cytochrome c reductase subunit NrfD): acts upstream of or within, RCA PMID:8057835
- torA (trimethylamine N-oxide reductase 1): acts upstream of or within, IDA PMID:11056172 | involved in, IDA PMID:11056172
- hycD (hydrogenase 3 membrane subunit HycD): involved in, IDA PMID:25157147; IBA
- fdnG (formate dehydrogenase N subunit alpha): involved in, NAS PMID:11884747
- hycE (hydrogenase 3 large subunit): involved in, IDA PMID:25157147; IBA
- ynfH (putative menaquinol dehydrogenase): involved in, IEA
- hyfG (hydrogenase 4 catalytic subunit HyfG): involved in, NAS PMID:22771922; IBA
- dmsA (dimethyl sulfoxide reductase subunit A): involved in, IDA PMID:1917829
- narZ (nitrate reductase Z subunit alpha): acts upstream of or within, IDA PMID:3311749 | involved in, NAS PMID:2139607; IEA
- hyfE (hydrogenase 4 component E): involved in, NAS PMID:22771922
- hyfD (hydrogenase 4 component D): involved in, NAS PMID:22771922
- hyaB (hydrogenase 1 large subunit): acts upstream of or within, IC PMID:11506918 | involved in, IDA PMID:19917611; IBA
- hyfI (hydrogenase 4 catalytic subunit HyfI): involved in, IBA
- ynfG (putative oxidoreductase YnfG): involved in, IBA
- hycB (hydrogenase 3): involved in, IDA PMID:25157147
- hyfF (hydrogenase 4 component F): involved in, NAS PMID:22771922
- hybB (hydrogenase 2 membrane subunit): involved in, IDA PMID:25368299
- napC (periplasmic nitrate reductase cytochrome c protein): involved in, IBA
- dmsB (dimethyl sulfoxide reductase subunit B): involved in, IDA PMID:1917829; IBA
- hycG (hydrogenase 3): involved in, IDA PMID:25157147; IBA
- hyaA (hydrogenase 1 small subunit): acts upstream of or within, IC PMID:11506918 | involved in, IDA PMID:19917611
- frdA (fumarate reductase flavoprotein subunit): involved in, NAS PMID:11850430
- fdhF (formate dehydrogenase H): involved in, NAS PMID:22771922; IDA PMID:25157147
- narY (nitrate reductase Z subunit beta): acts upstream of or within, IDA PMID:3311749 | involved in, NAS PMID:2139607; IBA; IEA
- dmsC (dimethyl sulfoxide reductase subunit C): involved in, IDA PMID:1917829; IEA
- ccp (cytochrome c peroxidase): acts upstream of or within, IDA PMID:28696311 | involved in, IBA
- frdB (fumarate reductase): involved in, NAS PMID:11850430
- torZ (trimethylamine N-oxide reductase 2): acts upstream of or within, RCA PMID:11004177
- narG (nitrate reductase A subunit alpha): involved in, IDA PMID:25976528; IEA
- torY (cytochrome c quinol dehydrogenase TorY): acts upstream of or within, IMP PMID:11004177 | involved in, IBA
- nrfC (putative menaquinol-cytochrome c reductase 4Fe-4S subunit): acts upstream of or within, RCA PMID:8057835
- nrfA (cytochrome c552 nitrite reductase): acts upstream of or within, IMP PMID:8057835 | involved in, IBA
- fdnH (formate dehydrogenase N subunit beta): involved in, NAS PMID:11884747
- hyfB (hydrogenase 4 component B): involved in, NAS PMID:22771922; IBA
- fdoG (formate dehydrogenase O subunit alpha): involved in, NAS PMID:1504073
- fdoI (formate dehydrogenase O subunit gamma): involved in, NAS PMID:1504073
- narH (nitrate reductase A subunit beta): involved in, IDA PMID:25976528; IBA; IEA
- hycF (hydrogenase 3): involved in, IDA PMID:25157147
- fdoH (formate dehydrogenase O subunit beta): involved in, NAS PMID:1504073
- frdC (fumarate reductase membrane protein FrdC): involved in, NAS PMID:11850430
- narV (nitrate reductase Z subunit gamma): acts upstream of or within, IDA PMID:3311749 | involved in, NAS PMID:2139607; IBA; IEA
- hycC (hydrogenase 3 membrane subunit HycC): involved in, IDA PMID:25157147; IBA
- hyfC (hydrogenase 4 component C): involved in, NAS PMID:22771922; IBA
- frdD (fumarate reductase membrane protein FrdD): involved in, NAS PMID:11850430
- hyaC (hydrogenase 1 cytochrome b subunit): acts upstream of or within, IC PMID:11506918 | involved in, IDA PMID:19917611
- narI (nitrate reductase A subunit gamma): involved in, IDA PMID:25976528; IBA; IEA

Complexes and other annotated entities (11):
- Plasma membrane fumarate reductase complex: involved in, NAS PMID:11850430
- Hydrogenase-1 complex: involved in, IDA PMID:19917611
- DmaABC DMSO reductase complex: involved in, IDA PMID:1917829
- Formate dehydrogenase Z complex: involved in, NAS PMID:1504073
- Formate dehydrogenase N complex: involved in, NAS PMID:11884747
- Hydrogenase-2 complex: involved in, IDA PMID:25368299
- Trimethylamine-N-oxide reductase TorAC complex: involved in, IDA PMID:11056172
- Nitrate reductase Z complex: involved in, NAS PMID:2139607
- Formate hydrogenlyase-H/Hydrogenase-3 complex: involved in, IDA PMID:25157147
- Formate hydrogenlyase-H/Hydrogenase-4 complex: involved in, NAS PMID:22771922
- Nitrate reductase A complex: involved in, IDA PMID:25976528
